decreased osteoblast cell number
Mus musculus (genes given as human orthologs), Harmonizome dataset MPO Gene-Phenotype Associations

reduction in the number of skeletogenic cells that secrete osteoid, are capable of producing mineralized (hydroxyapatite) matrix, are located adjacent to or within osteoid tissue, and arise from the transformation of a preosteoblast cell (Mammalian Phenotype Ontology, MP_0004989)

Link: http://www.informatics.jax.org/searches/Phat.cgi?id=MP:0004989
Set type: phenotype
Association: gene-phenotype associations from phenotyping studies of knockout mice
Measurement: association by various assays depending on phenotype

Genes (31):
ADIPOQ, AKR1A1, ATF4, BGN, CRH, CTHRC1, ESR1, FBLIM1, FGFR2, FOS, FZD9, GNPTAB, IGF2, IHH, IL6ST, IRS1, ITGB1BP1, JAM2, KL, LRP5, MIA3, MMP2, NPY4R, PTH, PTHLH,
RASSF2, RUNX2, SIGLEC15, SLC30A5, SPARC, TGFB1
